Organism: Rattus norvegicus
Source: Gene Ontology annotations
Aspect: biological process
Evidence codes: ISO sequence orthology

Genes annotated directly: acts upstream of or within, ISO (5):
Ovol2 Gatad2a Cfl1 Nodal Cecr2

Further genes annotated to more specific terms (4):
Hif1a, Bmp7, Luzp1, Bmp5

GO term: neural fold formation
The process in which the neural fold is formed. The edges of the neural plate thicken and move up to form a U-shaped structure called the neural groove.
Identifier: GO:0001842
Parent terms: is a morphogenesis of embryonic epithelium; is a anatomical structure formation involved in morphogenesis; is a morphogenesis of an epithelial fold; part of primary neural tube formation
Child terms with annotated genes: neural fold elevation formation (3); neural fold bending (1)
